GO term: large intestinal transit
Species: Bos taurus
Database: Gene Ontology annotations
Description: Migration of ingested material along the length of the large intestine.
Identifier: GO:0120056
Synonyms: colon transit; colonic transit; large bowel transit; large intestine transit
Parent terms: is a intestinal motility
Aspect: biological process
Evidence codes: IEA electronic annotation

Genes annotated directly (1):
- HTR4 (5-hydroxytryptamine receptor 4): involved in, IEA
